calcium:proton antiporter activity
Saccharomyces cerevisiae S288C, Gene Ontology annotations

Enables the transfer of a solute or solutes from one side of a membrane to the other according to the reaction: Ca2+(in) + H+(out) = Ca2+(out) + H+(in).

Identifier: GO:0015369
Synonyms: calcium:hydrogen antiporter activity
Parent terms: is a calcium:monoatomic cation antiporter activity; is a metal cation:proton antiporter activity
Aspect: molecular function
Evidence codes: IBA biological aspect of ancestor; IDA direct assay; IEA electronic annotation; IMP mutant phenotype

Genes annotated directly (3):
- GDT1 (putative ribosome biosynthesis protein GDT1): enables, IDA PMID:36963491
- VCX1 (Vcx1p): enables, IMP PMID:20709757; IDA PMID:8628289; IMP PMID:8628289; IEA; 1 more
- VNX1 (calcium/hydrogen antiporter): enables, IMP PMID:20578725; IBA; IEA
